Organism: Homo sapiens
Source: miEAA, miRTarBase mature

microRNAs (88):
hsa-miR-106a-5p hsa-miR-106b-5p hsa-miR-1180-5p hsa-miR-1200 hsa-miR-1226-3p hsa-miR-1262 hsa-miR-1269a hsa-miR-1269b hsa-miR-1292-3p hsa-miR-1294 hsa-miR-140-3p hsa-miR-17-5p hsa-miR-1976 hsa-miR-20a-3p hsa-miR-20a-5p hsa-miR-20b-5p hsa-miR-302a-3p hsa-miR-302b-3p hsa-miR-302c-3p hsa-miR-302d-3p hsa-miR-302e hsa-miR-3130-3p hsa-miR-3156-5p hsa-miR-3649 hsa-miR-372-3p
hsa-miR-373-3p hsa-miR-374c-5p hsa-miR-378a-5p hsa-miR-4279 hsa-miR-4316 hsa-miR-432-5p hsa-miR-4324 hsa-miR-4433a-3p hsa-miR-4433b-3p hsa-miR-4524a-3p hsa-miR-4524b-3p hsa-miR-4529-3p hsa-miR-4652-3p hsa-miR-4677-3p hsa-miR-4679 hsa-miR-4700-3p hsa-miR-4701-3p hsa-miR-4722-3p hsa-miR-4731-5p hsa-miR-4743-3p hsa-miR-4793-3p hsa-miR-5009-5p hsa-miR-5089-5p hsa-miR-512-3p hsa-miR-519d-3p
hsa-miR-520a-3p hsa-miR-520b-3p hsa-miR-520c-3p hsa-miR-520d-3p hsa-miR-520e-3p hsa-miR-526b-3p hsa-miR-544b hsa-miR-552-3p hsa-miR-5589-5p hsa-miR-6075 hsa-miR-619-3p hsa-miR-619-5p hsa-miR-640 hsa-miR-6504-3p hsa-miR-6506-5p hsa-miR-655-3p hsa-miR-660-3p hsa-miR-6715a-3p hsa-miR-6715b-3p hsa-miR-6727-3p hsa-miR-6736-5p hsa-miR-6742-3p hsa-miR-6747-3p hsa-miR-6776-5p hsa-miR-6790-3p
hsa-miR-6791-3p hsa-miR-6807-5p hsa-miR-6821-3p hsa-miR-6829-3p hsa-miR-6832-5p hsa-miR-6849-3p hsa-miR-6869-5p hsa-miR-7114-3p hsa-miR-7151-3p hsa-miR-764 hsa-miR-7851-3p hsa-miR-8058 hsa-miR-93-5p

microRNA set: KCNMB1
